# GOBP_POSITIVE_REGULATION_OF_TUMOR_NECROSIS_FACTOR_SUPERFAMILY_CYTOKINE_PRODUCTION

Organism: Homo sapiens
Source: MSigDB 2026.2.Hs, GO biological process

positive regulation of tumor necrosis factor superfamily cytokine production

Members (118):
ABCC8, ADAM10, ADAM17, ADAM8, AGER, AKAP12, APP, ARFGEF2, ARHGEF2, ARID5A, AZU1, BCL10, BTK, C1QTNF4, CAMP, CCL19, CCL3, CCR2, CD14, CD2, CD86, CLEC7A, CLU, CYBA, CYBB,
DDT, DHX9, EPHB2, FADD, FCGR1A, FCGR1BP, FCGR2A, FCGR2B, FCGR2C, FCGR3A, FRMD8, FZD5, HAVCR2, HLA-E, HMGB1, HSPB1, IFIH1, IFNG, IFNGR1, IL12B, IL17A, IL17F, IL1A, IL23A, IL33,
IL6, ISL1, JAK2, LBP, LEP, LGALS9, LILRA2, LILRA5, LPL, LRRK2, LY96, MAVS, MIF, MIR144, MIR206, MIR27B, MIR657, MMP8, NOD1, NOD2, NRDC, OAS1, OAS2, OAS3, ORM1,
ORM2, PF4, PLCG2, PSEN1, PSMA1, PSMA2, PSMA3, PSMA4, PSMA5, PSMA6, PSMA7, PSMB1, PSMB10, PSMB2, PSMB3, PSMB4, PSMB8, PSMB9, PTPN11, PTPRC, PTPRJ, PYCARD, RIGI, RIPK1, RIPK2,
SELENOK, SETD4, SPHK2, SPN, STAT3, SYK, TGFB1, THBS1, TIRAP, TLR1, TLR2, TLR3, TLR4, TLR9, TNFRSF8, TWIST1, TYROBP, WNT5A

Exact source: GO:1903557
